GO term: alpha-galactosidase activity
Species: Arabidopsis thaliana
Database: Gene Ontology annotations
Description: Catalysis of the hydrolysis of terminal, non-reducing alpha-D-galactose residues in alpha-D-galactosides, including galactose oligosaccharides, galactomannans and galactolipids.
Identifier: GO:0004557
Synonyms: melibiase activity
Parent terms: is a galactosidase activity
Child terms with annotated genes: raffinose alpha-galactosidase activity (1)
Aspect: molecular function
Evidence codes: IDA direct assay; IEA electronic annotation; ISS sequence or structural similarity

Genes annotated directly (4):
- AGAL1 (alpha-galactosidase 1): enables, IEA; ISS
- AGAL2 (alpha-galactosidase 2): enables, IDA PMID:28981776; IEA; ISS
- AT3G26380 (Melibiase family protein): enables, IEA
- AT3G56310 (Melibiase family protein): enables, IDA PMID:28981776; IEA; ISS

Further genes annotated to more specific terms (1):
SIP2
